Factor: Clamp (Chromatin-linked adaptor for MSL proteins)
Species: Drosophila melanogaster
Database: GTRD 18.06
Method: at least one ChIP-seq meta-cluster of the factor in the promoter, -1000 to +100 bp from the transcription start site

Bound genes (1650):
CG9106, SIFa, stv, ths, Rev1, cindr, CG42741, AGO2, Nup62, Eig71Ei, CG31832, CG16739, CG5639, ex, MED26, lncRNA:CR44499, sei, CG11737, Ten-m, CG4281, Cyp313a2, Root, CG11327, Tnks, asRNA:CR44386,
CG42258, CG13742, tRNA:Met-CAT-1-5, Cp19, Glyat, Dred, Taz, CG5056, Sas10, SdhBL, CG16717, Grl36a, grn, CG5071, wake, CG31404, CG42795, CG31523, CG43935, MFS14, CG7509, snoRNA:Psi28S-3405b, lncRNA:CR45640, tRNA:Ser-CGA-1-3, CG12782,
Rpt5, tRNA:Arg-TCG-2-3, Lim3, CG13728, Pc, Not1, l(3)neo38, cad, CG33665, oys, jigr1, CG4374, CG9316, S1P, Setd3, CG32756, pzg, Rab1, CG8172, Lip1, FBgn0259247, CG1662, Git, Cul4, lncRNA:CR43928,
mRpL17, lncRNA:dntRL, RhoGAP100F, Gal, slv, CG14104, CG13311, maca, asRNA:CR45882, mbo, yellow-e2, CG7368, tRNA:Lys-TTT-2-5, Sfxn1-3, CG15073, dnc, ap, eRF1, link, lncRNA:CR45803, CG6204, nej, CG11906, mid, CkIIalpha,
Grip75, salto, asRNA:CR45376, tRNA:Arg-TCG-2-4, Prp3, lncRNA:CR44288, Rtnl2, CG32568, toy, lncRNA:CR42850, CG12012, drn, Dis3l2, CG8100, galectin, east, CG9890, CG44261, CG14743, CG14739, CG7164, jdp, snoRNA:Me18S-A1061, CG34200, sun,
CG42365, Ir76a, Snup, alpha-Est10, lncRNA:CR43357, lncRNA:CR45788, snoRNA:Psi28S-3405a, nocte, lncRNA:CR43888, CG43750, Pcl, CG7231, CG5004, Rbm13, CG41520, FBgn0031163, Vlet, lncRNA:CR43831, Nin, lncRNA:CR44489, CG13059, FBgn0038341, CG13560, CG4949, Prp18,
CG13843, dbo, Svil, Pdp1, gus, Miox, Mef2, Col4a1, betaGlu, Sting, mir-303, shd, cal1, x16, Prp4k, lncRNA:CR44409, CG4294, CG6753, BNIP3, Jhbp13, SMC6, Paris, asRNA:CR45208, Lcp1, FBgn0028993,
mRpL10, rho-6, CG13204, nmd, lncRNA:Hsromega, mst, ast, Cyp40, Boh2, snoRNA:Me28S-G2173, CG31388, Gprk2, U2af50, bnl, pita, fru, MTF-1, Acox3, Hr3, Rsph4a, CG6013, Rsbp15, Ugt304A1, bun, CG6686,
CaMKI, CG15167, nod, lncRNA:CR44787, tRNA:Gly-GCC-2-1, CG11630, CG43677, CG30412, Eip93F, PolA1, CG12084, ldd, CG1092, CG1324, nsl1, Hsp60C, CG34313, CG6340, CG8840, Cpr66Cb, CG14502, lncRNA:CR44729, CG13506, jim, asRNA:CR45205,
Pp1-87B, lncRNA:CR44948, lncRNA:CR45196, snoRNA:SC35-a, CG12011, Syn, lncRNA:CR45672, raw, CG43251, lncRNA:CR45580, CG10543, tRNA:Lys-CTT-1-4, lncRNA:CR45314, abd-A, snoRNA:Dek-a, CG13008, CG1909, zormin, Ir7c, asRNA:CR44431, Eip63F-1, Diap1, FBgn0058178, dob, CG1927,
CG5541, CG14229, CG6428, CG33934, Cortactin, CG42263, Pex11ab, CG17739, alphaTub85E, lncRNA:CR43431, Gmppb, CAH2, CG9458, CG45092, CG43783, CG31688, lncRNA:CR44725, CG14989, fan, beat-Vc, CG44038, noc, CG12991, tRNA:Ile-AAT-1-9, CG12448,
tRNA:Asn-GTT-1-10, CG7546, sowi, Cyp12e1, CG14095, asRNA:CR45131, lncRNA:CR46240, Idua, Gmap, CR33317, Kap-alpha3, Aldh-III, CG10694, CG10512, CG43711, CHES-1-like, lncRNA:CR43956, Cyp4ac2, CBP, Rap1, CG17159, CG12655, CG43389, Targ1, lncRNA:CR45369,
GstD10, CG15449, CG43103, or, CG4586, lncRNA:CR46087, Ilp3, CG4259, Sr-CII, QIL1, Dap160, Pdcd4, CG2065, Ilp7, eIF4G1, beat-Vb, Indy, CG7728, PGRP-LE, CG7378, CG33774, hts, CG14304, lncRNA:CR45595, tRNA:Leu-CAG-1-3,
asRNA:CR44960, Kaz-m1, CG14589, plx, hpRNA:CR46340, Flo1, CR45315, CG17145, CG14292, lncRNA:CR43498, CG14258, CG15027, CG12010, CG30280, ClC-c, Rbpn-5, tej, Su(Tpl), mats, CG16781, CG6005, cn, CG5281, opm, lncRNA:CR45684,
TrpRS-m, CG3225, CG43332, CG11267, CG7924, CG4783, PTPMT1, CG33453, Vha68-2, ihog, sage, CG43248, mRRF1, Cpr47Ec, Galphaq, bif, CG2608, mir-973, Drat, CG43156, frm, Peritrophin-15b, CG15208, CG30080, Opa1,
CG11756, snoRNA:CD-24, CG7849, Nup358, Bdbt, fdl, mip40, vnc, Sox21b, CG8180, drm, Crag, Muc68Ca, cin, lncRNA:CR46131, bi, CG7798, lncRNA:CR45694, CG9953, CG31313, tud, otp, Sp1, lncRNA:CR34046, Osi16,
CG44838, be, lncRNA:CR43606, atl, lncRNA:CR44135, lncRNA:CR43314, Listericin, CG11911, Lcp65Ag3, CG31751, Src64B, CG14102, Best3, Ravus, tRNA:Lys-CTT-1-6, CG34117, CG14294, lncRNA:CR44472, mex1, Kdm4A, ham, CR11023, betaNACtes1, CaMKII, tsr,
lncRNA:CR44616, ClC-b, CG3434, CG7530, lncRNA:CR45644, CG14286, Cp110, CG12817, spz, CG1529, CG7156, CG3368, asRNA:CR43964, CG5172, 14-3-3epsilon, aspr, CR46300, CG30419, tai, Targ2, Alg-2, Crtp, CG5026, lncRNA:CR45582, CG14995,
lncRNA:CR45935, fus, CenG1A, Cluap1, KaiR1D, Tsr1, gw, tRNA:Ser-CGA-1-4, CG17162, Gr92a, GMF, CG13708, ey, CG14537, CG9175, mahe, Hrb98DE, Ntl, tRNA:Pro-CGG-2-3, Cbl, CG31886, lncRNA:CR44556, tmod, lncRNA:CR44565, Adgf-B,
CG12290, Ube4B, Son, CG2528, Ir41a, CG32700, lncRNA:CR41443, gammaCOP, CG10098, lncRNA:CR45483, AGO1, Dgp-1, Lar, CG14968, Pkc53E, lncRNA:CR44279, FBgn0025683, lncRNA:CR46004, CG31816, FBgn0026370, CG17217, CG11170, lncRNA:CR45521, CG34163, mib1,
asRNA:CR45330, mthl6, caup, lncRNA:CR44617, gol, snoRNA:Me18S-A469, lncRNA:CR44178, CG10237, lncRNA:CR45530, CG42239, CG44270, lncRNA:CR44775, lncRNA:CR43785, cert, lncRNA:CR45790, Nprl3, CG46339, DCP2, tRNA:Ile-AAT-2-1Psi, CG43646, CG7889, Nna1, asRNA:CR43877, CG6329, lncRNA:CR43410,
CG11698, tRNA:Arg-ACG-1-6, CG3626, Cpr76Bd, tous, CG9815, CG33689, CG46316, lncRNA:CR45962, CG32984, asRNA:CR45481, Csl4, Pura, pod1, CR10991, ftz-f1, eff, Gpdh2, AMPdeam, tRNA:Gly-GCC-1-13, CG9799, Lamtor1, CG17807, Pal1, lncRNA:CR44920,
snoRNA:Me18S-G1952, CanB2, ninaB, CG13871, CG30389, Ccp84Ac, PGRP-SC1b, CG33296, T48, crq, tRNA:Leu-CAG-1-4, CG7208, lncRNA:CR44736, PNUTS, pot, TpnC47D, pths, ATP8B, lncRNA:CR44930, Cbs, fry, lncRNA:CR45363, mahj, CR43100, Pdk1,
fs(1)h, RpS10a, Topors, Tsp66A, BORCS5, Rbbp5, CG12877, CG33630, CG17127, CG14118, pk, CG42693, lncRNA:CR44671, CG17258, Elba1, CG31998, Su(z)2, CG6674, Ak3, CG42831, CG7881, CG42752, Sp7, Ptp61F, Btk,
trbl, Ant2, lncRNA:CR44581, lncRNA:CR43458, egl, Rox8, tRNA:Val-CAC-1-1, ovo, Sbf, E5, asRNA:CR45164, lncRNA:CR45674, CG3107, CG8925, CG42542, CG34284, robls54B, ND-B16.6, Josd, f, nclb, Dcr-2, Drip, tRNA:Arg-TCG-2-2, CG13101,
pnt, lncRNA:CR44225, Vrp1, RpS16, Alh, otu, lncRNA:CR45405, CG10164, asRNA:CR45867, wcy, Hk, vg, Epac, lncRNA:CR46228, mir-4960, asRNA:CR46135, CG42323, tRNA:Trp-CCA-2-3, TM9SF4, eyg, CG32457, Pgant2, Ldsdh1, Wnt2, CR43361,
CG7054, CG8924, l(3)72Dp, Hrd3, Myo10A, CROT, Spn42Da, Charon, Hsc20, CG10660, CG32631, CG31161, mdu, lncRNA:CR43486, bbg, Tsp47F, asRNA:CR45281, cact, lncRNA:CR43611, btd, CG14929, Rcd7, Dgk, capt, Mettl4,
jvl, san, lncRNA:CR45707, CG15650, mir-2493, CG12535, CG42724, CG11816, CG31207, MICAL-like, FBgn0259234, CG2076, Muc96D, Snp, Stim, dysc, mir-972, Syx1A, FBgn0086058, shot, CG15443, Ptx1, CG13577, Yp3, mars,
lncRNA:CR43853, lncRNA:CR43451, Panx, lncRNA:CR44916, CrebB, fd19B, Mks1, disco-r, Dbp45A, CG12278, HmgD, bbx, CG42322, pum, GstD9, Ttc19, mir-989, asRNA:CR46081, lncRNA:CR46119, Spn75F, CG10737, CG17717, CG10919, PTP-ER, CG14963,
CG4174, CG5065, dac, CG31021, hng2, CG31800, CG18662, RASSF8, CG13658, lncRNA:CR45805, scramb2, FBgn0037417, lncRNA:CR45653, Idi, dbe, Slimp, VGlut, CG43844, CG14187, CG4293, pan, Rbcn-3B, CG6724, sm, tRNA:Lys-TTT-1-1,
CG32793, tRNA:Tyr-GTA-1-2, MAGE, lncRNA:CR45568, CG31743, nub, tRNA:Pro-AGG-1-5, Atg12, HDAC1, tRNA:Pro-AGG-1-6, lncRNA:CR43146, CG9399, CG42507, tRNA:Leu-TAA-3-1, wa-cup, CR33701, FBgn0259917, zfh1, borr, CG3184, CG34040, lbm, Tsp29Fa, fs(1)Ya, sd,
CG12910, Pig1, Ugt50B3, CG44774, FBgn0086031, CG1354, CG33181, RnrL, meigo, lncRNA:CR45671, FBgn0086047, CG42467, GstS1, heca, mRpS21, CG33120, lncRNA:CR45280, CG42700, mys, asRNA:CR45275, N, lncRNA:CR45360, asRNA:CR45889, COX5A, asRNA:CR45549,
CG43861, shop, CG33143, Asator, RanGAP, CG4887, Ip6k, CG3328, larp, CG42709, CG17321, CG43350, chk, Synj, CG3625, CG43315, Vsx2, CG30015, loco, snoRNA:Me28S-C3227b, tRNA:Tyr-GTA-1-9, MED30, tRNA:Glu-CTC-3-3, CG17267, CG14860,
Hira, oc, Fife, Hsp83, mir-982, snRNA:U6:96Ac, CG3702, His3:CG31613, scaRNA:PsiU2-55, RpL7A, CG14932, CG6508, lncRNA:CR44354, CR44839, CG14395, CG13171, Arglu1, CG15861, AnxB9, Pfdn5, lncRNA:CR43297, RapGAP1, CG32270, CG5504, BORCS6,
tara, app, Ref1, CG43447, cnc, asRNA:CR45396, IleRS-m, asRNA:bsAS, lncRNA:CR45565, CG13040, beat-IIIc, CG42748, CG1418, asRNA:CR44374, CG31798, Spx, lncRNA:CR44820, CG13284, CG13380, SKIP, Dif, SkpF, lncRNA:CR44754, Rca1, CG34211,
ogre, CR44028, CG4822, lncRNA:CR45362, sigmar, CG34227, ps, Nuak, wrapper, CG6962, CG12929, CG15475, CG42656, Irk1, PolQ, CG9360, phr6-4, CG7794, unc-4, lncRNA:CR44918, Pex1, CG33235, ro, sip3, Acsl,
CG15553, CG11635, CG7483, CG8562, Act5C, tutl, rdhB, CG9171, Dek, lncRNA:CR45406, lncRNA:CR44752, RpL31, Pebp1, CG6770, Es2, Ythdc1, nebu, CG10184, CG6664, Xbp1, CG11658, sala, CG2924, lncRNA:CR43963, Paics,
Lis-1, CG32189, ND-49L, CG11902, lncRNA:CR46127, fl(2)d, asRNA:CR45682, Nmd3, CG13049, lbe, CG34426, His3.3B, asRNA:CR43469, CG12974, CG32971, CG4622, CR42546, CG43235, ReepA, CG14185, lncRNA:CR45480, snoRNA:Psi28S-3305b, beat-IV, sncRNA:128, png,
Semp1, CG31104, Gr39a, l(2)efl, wal, CG1951, asRNA:CR44381, CG17666, lncRNA:CR43639, kdn, Ptr, rost, Mtap, Antdh, Syx4, Rack1, Tango14, jbug, CG31327, lncRNA:CR46015, Theg, CG42304, CG11360, SMC1, Mat1,
f-cup, CanB, HP6, lncRNA:CR44542, lncRNA:CR45461, bark, Sws1, CG42692, Usp7, lute, CG18223, d4, Pax, CG31870, CG11694, CG14072, Sfp38D, Swim, LpR1, Clamp, CG12728, Dtg, CG31337, CG4619, CG4230,
CG13123, Aptx, CG12948, lncRNA:CR44546, Dph2, rgn, mei-P26, blot, CG16985, asRNA:CR46263, tRNA:Trp-CCA-2-4, PolI, Ino80, lncRNA:roX2, Ype, lncRNA:CR43713, CG2070, NimC1, asRNA:CR44095, tRNA:Ser-GCT-2-2, CG14693, mir-4944, SCaMC, CG9986, dup,
Mekk1, vkg, Ir64a, tRNA:Gly-GCC-1-8, CG34431, shams, CG45095, CG15343, CG7650, CG30460, CG12716, Lim1, CG18735, Wdr92, ctrip, CG34396, Prat2, mir-4910, CG43693, Polr1E, Prat, CG10252, lncRNA:CR43097, sac, esn,
sbb, CG3597, dyw, nis, lncRNA:CR44084, CG14015, Bx42, ND-51L1, Reph, Atg17, mib2, snoRNA:Me28S-G2017, snRNA:U6:96Ab, lncRNA:CR45939, AOX4, fid, CG14464, Gp93, CG32085, snoRNA:Psi28S-3405c, CG31805, CG9849, lncRNA:CR44756, lncRNA:CR44151, Hrb27C,
scny, CG5693, CG17746, Sytbeta, tRNA:Ser-GCT-2-1, CG17147, CG44477, lectin-29Ca, CG12147, CG32806, Appl, asRNA:CR44069, lncRNA:CR45452, Mis12, Atpalpha, tra, thoc7, CG10383, CG14207, nemy, Elp2, Gr47b, CG7878, Acn, CG31368,
CG13230, CG7298, CG12814, RpL21, CG10702, MESK2, CG8321, lncRNA:CR45552, CG31121, drl, ben, sesB, mir-1014, lncRNA:CR45040, Sk2, Trap1, CG8219, CG14567, Usp10, CG42675, lncRNA:CR46215, CG42331, Snoo, Obp50b, lncRNA:CR44602,
TfIIEalpha, pigs, Plekhm1, CG42376, CG15772, CCAP-R, RpL40, Ugt37E1, CG12869, vers, tRNA:Ser-AGA-3-2, Men, vsg, Hnf4, salm, Mst84Dd, dpn, mdy, Muc4B, lncRNA:CR46062, Ubi-p5E, stai, CG5078, tRNA:Arg-TCG-1-1, Tdrd3,
MED8, Irc, CG42455, Edem1, RhoGAP5A, ndl, Ns1, lbl, CG9485, SNRPG, CG34256, tRNA:Thr-AGT-1-1, Cpr50Ca, Tg, Flacc, Eig71Eb, mtd, CG9098, Nop56, CG17108, lncRNA:CR46126, CG34155, CG42662, CG43288, bmm,
Spn42Db, CG45086, CG4278, Kpc1, CycE, dl, CG46321, Sfp35C, NPFR, CG42394, lncRNA:CR43966, CG42810, CG43192, SPARC, CG5493, CG31091, bru2, Desat2, Exo84, CG43134, polybromo, Ypel, Trl, lncRNA:CR46239, CG42577,
Tbh, Obp56g, CG17239, stck, CG31705, DopEcR, CG5910, CG9759, Noa36, CG31642, Cln3, asRNA:CR43430, aru, Set2, Rad9, CG9682, FBgn0262511, CG33155, tRNA:Glu-CTC-6-1Psi, Send1, cbt, CG3556, asRNA:CR45798, Rm62, Lpin,
Ski6, eg, CG31729, lncRNA:CR45119, CheB53a, Sodq, lncRNA:CR45761, CG8405, Grl62a, wdb, rn, tRNA:Leu-CAG-1-1, CG33282, ttv, lncRNA:CR43608, ref(2)P, CG2841, CG33127, robl, Plp, mir-4980, CG17234, alpha-Man-IIb, Hesr, CG31100,
CG31862, Prestin, lncRNA:CR45442, lncRNA:CR44923, lobo, Mst84Dc, CG7997, CG11537, lncRNA:CR46064, Sulf1, alpha-Est9, Vamp7, CG8736, Diedel3, CG10970, CG2691, CG13384, Cpr100A, Pfrx, Nt5c, CG34258, lncRNA:CR44917, Mmp2, robo2, lncRNA:CR45938,
Dnaaf6, CG13501, lab, CG32269, Or33c, CG13868, trh, lncRNA:CR45759, SA2, Ebp, asRNA:CR45343, da, Fen1, CG3740, mRpS23, Sh3beta, Art2, CG12863, mir-307b, Vps15, lncRNA:CR44902, CG43703, CG13385, tRNA:Asn-GTT-1-9, lncRNA:CR32582,
en, ebi, shv, lncRNA:CR43686, CG42583, CG12123, Odj, Bap170, CheA75a, snoRNA:SC35-b, His4:CG31611, CG13738, lncRNA:CR45699, Psc, asRNA:CR44181, CG43135, RpL29, sbm, lncRNA:CR44479, Or45a, CG7025, psq, ix, resilin, Ddx56,
Bub1, CG15696, sob, lncRNA:CR46216, CG9839, CG43938, CG12659, CG10165, asRNA:CR45209, CG32219, sgg, Drgx, lncRNA:CR43848, tRNA:Ala-TGC-1-1, FBgn0038421, Mhc, corto, Tak1, CG16758, Or33a, glo, COX7AL2, CG30268, Gs2, ttk,
l(2)k09848, BomS6, Phyhd1, mir-9369, hth, lncRNA:CR44865, CG33090, CG7840, l(2)k01209, asRNA:CR44340, mthl1, qua, PNPase, CG13039, CG7720, mRpL53, att-ORFB, PpD3, CG13627, CG31988, Mgstl, CG9265, CG13367, CG13653, CG6656,
CG32106, FBgn0260388, CG43355, tRNA:iMet-CAT-1-2, CG9215, CG43321, Ack-like, Hsp70Aa, CG3457, CG1806, lncRNA:CR46499, M7BP, CAP, CG9449, lncRNA:CR45586, grh, Ptp99A, CG6287, Best1, lncRNA:CR45224, CG32537, CG31802, asRNA:CR44990, eEF1alpha2, CG15646,
CG16964, CG8929, Tudor-SN, CG45067, rudhira, tRNA:Leu-TAG-1-1, Keap1, CG42471, lawc, PPO3, CG7024, Impbeta11, lncRNA:CR43939, ph-p, CG3609, ph-d, lncRNA:CR45953, Wsck, CG13239, Pvf1, CG2861, CG42655, snRNA:U4:39B, CG5973, lncRNA:CR43977,
CG11151, Nup35, CG31482, Hers, Vps2, mia, spz4, CG7255, grp, Sgs4, lncRNA:CR45980, lncRNA:CR45043, CG13488, Droj2, CG14313, CG5568, Hus1-like, CG33631, mab-21, CG10337, CG14965, CG7739, CG30394, CG9692, Nup160,
pins, Rad1, CG17826, CG9776, Ir25a, lncRNA:CR44579, Cyp4c3, CG9313, sdt, CG11162, akirin, CG10839, RanBP3, CG13590, Spn42Dc, Prp16, Ser12, Axs, CG43707, tef, dpr8, CG45546, CG9095, Tssk, tRNA:Ile-AAT-1-1,
CG6225, Pvr, Sdr, Ugt305A1, mir-932, GV1, CG16812, Scr, NANS, kmg, EndoA, Kah, CG7236, CycY, CG33702, Ir47b, mir-1012, GCS1, CG44812, AMPKalpha, CG8420, eIF4E1, CG34201, CG8586, B-H2,
CG44475, CG17544, CG17475, lncRNA:CR44809, CG45079, lncRNA:CR45425, spir, tun, Drak, CG32248, tRNA:Leu-CAG-1-2, Ipp, CG1998, Ptpmeg2, FBgn0035707, gem, MFS12, CG30432, Hsf, Rab26, Sfp24C1, CG46301, CG11458, CG1738, sosie,
lncRNA:CR43607, CG11275, Gr23a, Fis1, CG4928, Xrp1, CG11307, mfrn, lncRNA:CR45176, lncRNA:CR44702, P5CDh1, Hsc70-1, Glt, CNBP, H15, Ir67a, CG5539, CG13842, cv-c, S-Lap3, CG45002, CG9837, Sb, wg, CG7778,
TAF1C-like, CG14220, rdgB, snoRNA:Me28S-U1848, Sfp33A1, sals, CG33710, alphaTub84D, MCU, arg, lncRNA:CR44278, Magi, CG11095, CG13454, lncRNA:CR33948, CG15390, DPCoAC, Nost, Obp50c, CG33627, tRNA:Glu-CTC-3-2, lncRNA:CR43490, CG14990, CG13659, CG6484,
lncRNA:CR34006, CG7668, Tep4, CG12898, muc, cyc, snoRNA:Me28S-C3227a, lncRNA:CR43622, Utx, CG8349, TotF, CG10286, Ankle2, Exd2, CG12662, CG10969, tRNA:Gly-GCC-1-7, RacGAP84C, kug, lncRNA:CR44559, FBgn0086037, snoRNA:Psi28S-3305a, tRNA:Lys-TTT-2-4, FBgn0082953, CG14657,
rsh, Sgf29, Calr, CG43755, lncRNA:CR43262, SpdS, miple2, Chc, CG15107, CG10348, alph, CG14570, Traf4, CG14930, Hsp68, Sar1, CG17650, Ir48a, Task6, asRNA:CR44972, CG31288, Su(var)3-7, chic, mir-9377, cib,
tna, Hmgs, inv, p130CAS, lncRNA:CR45443, CG2246, CG2889, lncRNA:CR44333, Fer3, lncRNA:CR40053, CG15109, CG7384, SH3PX1, CG7567, Vps33B, Obp50d, lncRNA:CR45883, mir-4951, CG33269, lncRNA:CR45231, lncRNA:CR44100, TrissinR, lncRNA:CR43487, CG4860, mAcon2
